Organism: Homo sapiens
Source: Harmonizome dataset HMDB Metabolites of Enzymes
Set type: metabolite
Association: protein-metabolite associations by manual literature curation
Measurement: association by literature curation

Genes (34):
APOA1 APOA4 APOA5 APOB APOC3 APOE CD36 CEL CES1 CETP CPT1A CPT1B CPT2 DGAT1 DGAT2 LIPA LIPC LIPE LIPF LIPG LPL MGLL MOGAT1 MOGAT2 MOGAT3
MTTP P4HB PLB1 PNLIP PNLIPRP1 PNLIPRP2 PNPLA3 PNPLA4 SLC27A1

Gene list: TG(18:2(9Z,12Z)/24:1(15Z)/20:5(5Z,8Z,11Z,14Z,17Z))
Link: http://www.hmdb.ca/metabolites/HMDB52617
